Mucolipin-1 (TRPML1)
Therapeutic Target Database, preclinical target

Gene: MCOLN1
Synonyms: Transient receptor potential channel mucolipin 1; TRPML1; Mucolipidin; MSTP080; ML4; ML1; MG-2
Function: Nonselective cation channel probably playing a role in the regulation of membrane trafficking events and of metal homeostasis. Proposed to play a major role in Ca(2+) release from late endosome and lysosome vesicles to the cytoplasm, which is important for many lysosome-dependent cellular events, including the fusion and trafficking of these organelles, exocytosis and autophagy. Required for efficient uptake of large particles in macrophages in which Ca(2+) release from the lysosomes triggers lysosomal exocytosis. May also play a role in phagosome-lysosome fusion (By similarity). Involved in lactosylceramide trafficking indicative for a role in the regulation of late endocytic membrane fusion/fission events. By mediating lysosomal Ca(2+) release is involved in regulation of mTORC1 signaling and in mTOR/TFEB-dependent lysosomal adaptation to environmental cues such as nutrient levels. Seems to act as lysosomal active oxygen species (ROS) sensor involved in ROS-induced TFEB activation and autophagy. Functions as a Fe(2+) permeable channel in late endosomes and lysosomes. Proposed to play a role in zinc homeostasis probably implicating its association with TMEM163 In adaptive immunity, TRPML2 and TRPML1 may play redundant roles in the function of the specialized lysosomes of B cells (By similarity).

Drugs by highest clinical status
Preclinical: MK6-83
Investigative: phosphatidyl (3,5) inositol biphosphate (activator)
